Gene list: PMC7672319-mmc1.xlsx-WNTorFZD MSigDB62 unrestricted-LABBE WNT3A TARGETS UP
Species: Homo sapiens
Database: Enrichr library Rummagene signatures
Study: PMC7672319
Set type: gene sets mined from supplementary tables of open-access papers
Resource: https://rummagene.com/

Labelled up (116):
- ECT2 (epithelial cell transforming 2)
- PCNA (proliferating cell nuclear antigen)
- DCK (deoxycytidine kinase)
- PHGDH (phosphoglycerate dehydrogenase)
- ANKRD1 (ankyrin repeat domain 1)
- PER1 (period circadian regulator 1)
- C6 (complement C6)
- HELLS (helicase, lymphoid specific)
- NMT2 (N-myristoyltransferase 2)
- CCNA2 (cyclin A2)
- GADD45G (growth arrest and DNA damage inducible gamma)
- ALCAM (activated leukocyte cell adhesion molecule)
- BEX3 (brain expressed X-linked 3)
- MCM4 (minichromosome maintenance complex component 4)
- PRIM1 (DNA primase subunit 1)
- SHCBP1 (SHC binding and spindle associated 1)
- NRP1 (neuropilin 1)
- BAG1 (BAG cochaperone 1)
- HMGB3 (high mobility group box 3)
- CCN1 (cellular communication network factor 1)
- ADCY7 (adenylate cyclase 7)
- RSU1 (Ras suppressor protein 1)
- PTPN6 (protein tyrosine phosphatase non-receptor type 6)
- TUBA1B (tubulin alpha 1b)
- AMOTL2 (angiomotin like 2)
- SGK1 (serum/glucocorticoid regulated kinase 1)
- SCGB1A1 (secretoglobin family 1A member 1)
- RACGAP1 (Rac GTPase activating protein 1)
- TUBA8 (tubulin alpha 8)
- GSTM5 (glutathione S-transferase mu 5)
- TMPRSS2 (transmembrane serine protease 2)
- TGM2 (transglutaminase 2)
- ALDH1A1 (aldehyde dehydrogenase 1 family member A1)
- ACTB (actin beta)
- SAA4 (serum amyloid A4, constitutive)
- NFKB2 (nuclear factor kappa B subunit 2)
- TUBA1A (tubulin alpha 1a)
- STXBP1 (syntaxin binding protein 1)
- ECM1 (extracellular matrix protein 1)
- IFIT3 (interferon induced protein with tetratricopeptide repeats 3)
- MKI67 (marker of proliferation Ki-67)
- LY6E (lymphocyte antigen 6 family member E)
- WDR77 (WD repeat domain 77)
- GNAS (GNAS complex locus)
- HHEX (hematopoietically expressed homeobox)
- PDGFB (platelet derived growth factor subunit B)
- F10 (coagulation factor X)
- CEBPD (CCAAT enhancer binding protein delta)
- ATP5MF (ATP synthase membrane subunit f)
- FBLN2 (fibulin 2)
- GREM1 (gremlin 1, DAN family BMP antagonist)
- SERPINE1 (serpin family E member 1)
- RDX (radixin)
- S100A10 (S100 calcium binding protein A10)
- PRMT1 (protein arginine methyltransferase 1)
- CCL2 (C-C motif chemokine ligand 2)
- TNP1 (transition protein 1)
- TSPAN7 (tetraspanin 7)
- SALL2 (spalt like transcription factor 2)
- CA2 (carbonic anhydrase 2)
- AXIN2 (axin 2)
- NSG2 (neuronal vesicle trafficking associated 2)
- FABP5P3 (fatty acid binding protein 5 pseudogene 3)
- CXCL2 (C-X-C motif chemokine ligand 2)
- RBBP7 (RB binding protein 7, chromatin remodeling factor)
- CXCL3 (C-X-C motif chemokine ligand 3)
- HS3ST1 (heparan sulfate-glucosamine 3-sulfotransferase 1)
- CCNB2 (cyclin B2)
- DDTL (D-dopachrome tautomerase like)
- RRM2 (ribonucleotide reductase regulatory subunit M2)
- TOP2A (DNA topoisomerase II alpha)
- LMNB2 (lamin B2)
- PTPN21 (protein tyrosine phosphatase non-receptor type 21)
- LTB (lymphotoxin beta)
- AHR (aryl hydrocarbon receptor)
- MMP14 (matrix metallopeptidase 14)
- GPLD1 (glycosylphosphatidylinositol specific phospholipase D1)
- CD24 (CD24 molecule)
- ZBTB20 (zinc finger and BTB domain containing 20)
- TNNI1 (troponin I1, slow skeletal type)
- CDK1 (cyclin dependent kinase 1)
- AKAP12 (A-kinase anchoring protein 12)
- LY75-CD302 (LY75-CD302 readthrough)
- POLR2B (RNA polymerase II subunit B)
- MCM6 (minichromosome maintenance complex component 6)
- SERPINB9 (serpin family B member 9)
- ADD3 (adducin 3)
- TAT (tyrosine aminotransferase)
- NFAT5 (nuclear factor of activated T cells 5)
- DNMT1 (DNA methyltransferase 1)
- CAV3 (caveolin 3)
- SPP1 (secreted phosphoprotein 1)
- CAV1 (caveolin 1)
- CTSC (cathepsin C)
- MTMR1 (myotubularin related protein 1)
- ID1 (inhibitor of DNA binding 1)
- SIVA1 (SIVA1 apoptosis inducing factor)
- CCN2 (cellular communication network factor 2)
- AURKA (aurora kinase A)
- CXCL1 (C-X-C motif chemokine ligand 1)
- POLD2 (DNA polymerase delta 2, accessory subunit)
- CCND1 (cyclin D1)
- GSTM3 (glutathione S-transferase mu 3)
- GSTM1 (glutathione S-transferase mu 1)
- CPE (carboxypeptidase E)
- DUSP8 (dual specificity phosphatase 8)
- NIT1 (nitrilase 1)
- FADS2 (fatty acid desaturase 2)
- DDT (D-dopachrome tautomerase)
- IL2RG (interleukin 2 receptor subunit gamma)
- LY75 (lymphocyte antigen 75)
- SGK2 (serum/glucocorticoid regulated kinase 2)
- ROBO1 (roundabout guidance receptor 1)
- KPNA2 (karyopherin subunit alpha 2)
- TGFB1 (transforming growth factor beta 1)
- FABP5 (fatty acid binding protein 5)
